Compounds and their targets, DGIdb
Organism: Homo sapiens

STA2: TBXA2R (agonist; GuideToPharmacology)
[125I]BOP: TBXA2R (agonist; GuideToPharmacology)
AGN 191976: TBXA2R (agonist; GuideToPharmacology)
CARBOCYCLIC THROMBOXANE A2: TBXA2R (agonist; GuideToPharmacology)
I-BOP: TBXA2R (agonist; GuideToPharmacology)
EP 171: TBXA2R (agonist; GuideToPharmacology)
10,10-DIFLUORO TXA2: TBXA2R (agonist; GuideToPharmacology)
FLUPROSTENOL: TBXA2R (agonist; GuideToPharmacology); PTGFR (agonist; GuideToPharmacology); PTGER3 (agonist; GuideToPharmacology)
SERATRODAST: TBXA2R (inhibitor; ChEMBL); PPARD (DTC)
TERBOGREL: TBXA2R (inhibitor; ChEMBL); TBXAS1 (inhibitor; ChEMBL)
TERUTROBAN: TBXA2R (inhibitor; ChEMBL, GuideToPharmacology)
ICI 192605: TBXA2R (inhibitor; GuideToPharmacology)
[125I]PTA-OH: TBXA2R (inhibitor; GuideToPharmacology)
NTP42: TBXA2R (inhibitor; GuideToPharmacology)
DOMITROBAN: TBXA2R (inhibitor; GuideToPharmacology)
PBT-3: TBXA2R (inhibitor; GuideToPharmacology)
DALTROBAN: TBXA2R (inhibitor; GuideToPharmacology)
ONO-3708: TBXA2R (inhibitor; GuideToPharmacology)
SQ-29548: TBXA2R (inhibitor; GuideToPharmacology)
IFETROBAN: TBXA2R (inhibitor; GuideToPharmacology)
KW-3635: TBXA2R (inhibitor; GuideToPharmacology)
I-SAP: TBXA2R (inhibitor; GuideToPharmacology)
VAPIPROST: TBXA2R (inhibitor; GuideToPharmacology)
[125I]SQ-29548: TBXA2R (inhibitor; GuideToPharmacology)
[125I]SAP: TBXA2R (inhibitor; GuideToPharmacology)
[3H]SQ-29548: TBXA2R (inhibitor; GuideToPharmacology)
ONO-8711: TBXA2R (inhibitor; GuideToPharmacology); PTGER1 (inhibitor; GuideToPharmacology)
ONO-1301: TBXAS1 (TTD)
EV-077: TBXAS1 (TTD)
PYRIDINE: TBXAS1 (TTD)
NV-52: TBXAS1 (TTD, TdgClinicalTrial)
OZAGREL: TBXAS1 (inhibitor; ChEMBL, GuideToPharmacology)
PICOTAMIDE: TBXAS1 (inhibitor; ChEMBL, GuideToPharmacology); CYP3A4 (DTC); TBXA2R (inhibitor; ChEMBL)
FUREGRELATE SODIUM: TBXAS1 (inhibitor; GuideToPharmacology)
CAMONAGREL: TBXAS1 (inhibitor; GuideToPharmacology)
COMPOUND 10A [PMID: 1447738]: TBXAS1 (inhibitor; GuideToPharmacology)
DAZOXIBEN: TBXAS1 (inhibitor; GuideToPharmacology)
GI-6301: TBXT (TTD)
HYPERCVAD REGIMEN: TCF3 (CIViC)
NCT00137111: TCF3 (CIViC)
